Organism: Saccharomyces cerevisiae S288C
Source: Alliance of Genome Resources disease annotations
Evidence codes: IEA electronic annotation

Associated genes (4):
- SEC17 (alpha-soluble NSF attachment protein SEC17): implicated via orthology, IEA based on Napa (Rno)
- VVS1 (Vvs1p): implicated via orthology, IEA based on SLC2A1 (Hsa)
- UBP2 (ubiquitin-specific protease UBP2): implicated via orthology, IEA based on USP25 (Hsa)
- VPS73 (putative sugar transporter): implicated via orthology, IEA based on SLC2A1 (Hsa)

Further genes annotated to more specific terms (6):
AVT1, CCH1, DIC1, SSO1, TCA17, VAS1

Disease: Idiopathic Generalized Epilepsy
This s a type of epilepsy where seizures originate from both sides of the brain simultaneously, with no identifiable structural abnormality. It is characterized by generalized seizures, including absence, myoclonic, and generalized tonic-clonic seizures. IGE is often considered genetic, with a predisposition to seizures due to genetic factors.
Identifier: DOID:9009315
Synonyms: EIG; genetic generalized epilepsy; primary generalized epilepsy
Parent terms: is a generalized epilepsy
Child terms with annotated genes: generalized epilepsy with febrile seizures plus (3); myoclonic-atonic epilepsy (3)
